Disease: dehydrated hereditary stomatocytosis 1
Species: Xenopus tropicalis
Database: Alliance of Genome Resources disease annotations
Description: A dehydrated hereditary stomatocytosis that has material basis in heterozygous mutation in the PIEZO1 gene on chromosome 16q24.3.
Identifier: DOID:0111576
Synonyms: dehydrated hereditary stomatocytosis 1 with or without pseudohyperkalemia and/or perinatal edema; Dehydrated Hereditary Stomatocytosis, Pseudohyperkalemia, and Perinatal Edema; DEHYDRATED HEREDITARY STOMATOCYTOSIS WITH OR WITHOUT PSEUDOHYPERKALEMIA AND/OR PERINATAL EDEMA; dehydrated hereditary stomatocytosis with or without pseudohyperkalemia and-or perinatal edema hemophagocytic lymphohistiocytosis; DHS1; familial pseudohyperkalemia 1, due to red cell leak
Parent terms: is a autosomal dominant disease; is a dehydrated hereditary stomatocytosis; is a Hyperkalemia; is a Hydrops Fetalis
Evidence codes: IEA electronic annotation

Associated genes (1):
- piezo1 (piezo-type mechanosensitive ion channel component 1): implicated via orthology, IEA based on PIEZO1 (Hsa), Piezo1 (Mmu)
